Organism: Homo sapiens
Source: Rat Genome Database disease ontology annotations
Evidence codes: ISO sequence orthology

Genes annotated directly (5):
- CA14 (carbonic anhydrase 14): ISO PMID:24634117
- CA2 (carbonic anhydrase 2): ISO PMID:17761013; ISO PMID:24634117
- IGF1 (insulin like growth factor 1): ISO PMID:20404036
- SLC30A3 (solute carrier family 30 member 3): ISO PMID:24634117
- SLC39A13 (solute carrier family 39 member 13): ISO PMID:20859692

Further genes annotated to more specific terms (2):
- SLC30A2 (solute carrier family 30 member 2)
- SLC39A4 (solute carrier family 39 member 4)

Disease: Zinc Deficiency
A nutritional condition produced by a deficiency of zinc in the diet. Symptoms include growth and development problems, hair loss, diarrhea, impotence, eye and skin conditions, and loss of appetite. (mayoclinic.org)
Identifier: DOID:9003921
Parent terms: is a nutritional deficiency disease
Child terms with annotated genes: acrodermatitis enteropathica (1); Neonatal Zinc Deficiency due to Low Breast Milk Zinc (1)
